Transcription factor: Tgif1 (TGFB-induced factor homeobox 1)
Species: Mus musculus
Database: TransmiR v3, ChIP-seq

Level 1: binding at a predicted promoter (129):
mmu-mir-16-2 mmu-mir-7688 mmu-mir-3086 mmu-mir-3064 mmu-mir-7089 mmu-mir-219b mmu-mir-8094 mmu-mir-7676-2 mmu-mir-350 mmu-mir-687 mmu-mir-3569 mmu-mir-29b-1 mmu-mir-29a mmu-mir-7233 mmu-mir-219a-1 mmu-mir-1930 mmu-mir-6926 mmu-mir-21a mmu-mir-6936 mmu-mir-1970c mmu-mir-5135 mmu-mir-345 mmu-mir-1958 mmu-mir-3618 mmu-mir-101c
mmu-mir-3060 mmu-mir-7065 mmu-mir-142a mmu-mir-186 mmu-mir-6963 mmu-mir-6987 mmu-mir-7212 mmu-mir-23b mmu-mir-26b mmu-mir-15b mmu-mir-7085 mmu-mir-7048 mmu-mir-12180 mmu-mir-6971 mmu-mir-8091 mmu-mir-5620 mmu-mir-6975 mmu-mir-1191b mmu-mir-6236 mmu-mir-7042 mmu-mir-5627 mmu-mir-7655 mmu-mir-1902 mmu-mir-12191 mmu-mir-5621
mmu-mir-22 mmu-mir-7026 mmu-mir-12193 mmu-mir-103-1 mmu-mir-1894 mmu-mir-146b mmu-mir-1901 mmu-mir-1306 mmu-mir-203 mmu-mir-1942 mmu-mir-8096 mmu-mir-6954 mmu-mir-6920 mmu-mir-25 mmu-mir-3098 mmu-mir-6951 mmu-mir-7036b mmu-mir-12205 mmu-mir-24-1 mmu-mir-3083b mmu-mir-7647 mmu-mir-6929 mmu-mir-5106 mmu-mir-1982 mmu-mir-546
mmu-mir-7036a mmu-mir-8107 mmu-mir-3535 mmu-mir-5104b mmu-mir-3473c mmu-mir-5129 mmu-mir-6978 mmu-mir-1931 mmu-mir-12201 mmu-mir-7656 mmu-mir-1956 mmu-mir-7687 mmu-mir-1970b mmu-mir-106b mmu-mir-5113 mmu-mir-1946b mmu-mir-6962 mmu-mir-1938 mmu-mir-26a-1 mmu-mir-140 mmu-mir-496b mmu-mir-1945 mmu-mir-7060 mmu-mir-6999 mmu-mir-138-2
mmu-mir-342 mmu-mir-26a-2 mmu-mir-7046 mmu-mir-6928 mmu-mir-1948 mmu-mir-326 mmu-mir-1962 mmu-mir-338 mmu-mir-8099-1 mmu-mir-1947 mmu-mir-1893 mmu-mir-7094-1 mmu-mir-27b mmu-mir-5116 mmu-mir-93 mmu-mir-7069 mmu-mir-6976 mmu-mir-7059 mmu-mir-7016 mmu-mir-6970 mmu-mir-12186 mmu-mir-5119 mmu-mir-7676-1 mmu-let-7g mmu-mir-1291
mmu-mir-7084 mmu-mir-6391 mmu-mir-12197 mmu-mir-1668

Level 2: binding at a promoter supported by high-throughput data (73):
mmu-mir-6418, mmu-mir-6932, mmu-mir-8102, mmu-mir-6922, mmu-mir-1960, mmu-mir-719, mmu-mir-6900, mmu-mir-7006, mmu-mir-148b, mmu-mir-7013, mmu-mir-6966, mmu-mir-6913, mmu-mir-6921, mmu-mir-7023, mmu-mir-6949, mmu-mir-7051, mmu-mir-6345, mmu-mir-7001, mmu-mir-877, mmu-mir-5122, mmu-mir-210, mmu-mir-5623, mmu-mir-6897, mmu-mir-8106, mmu-mir-7008,
mmu-mir-6407, mmu-mir-1981, mmu-mir-7092, mmu-mir-7669, mmu-mir-6988, mmu-mir-6907, mmu-mir-7081, mmu-mir-101b, mmu-mir-5622, mmu-mir-664, mmu-mir-7015, mmu-mir-7050, mmu-mir-693, mmu-mir-7666, mmu-mir-7009, mmu-mir-7088, mmu-mir-3084-1, mmu-mir-692-1, mmu-mir-7119, mmu-mir-6537, mmu-mir-7670, mmu-mir-6979, mmu-mir-3091, mmu-mir-301a, mmu-mir-33,
mmu-mir-301b, mmu-mir-7674, mmu-mir-677, mmu-mir-130b, mmu-mir-1967, mmu-mir-139, mmu-mir-700, mmu-mir-3092, mmu-mir-7020, mmu-mir-7031, mmu-mir-107, mmu-mir-7235, mmu-mir-7678, mmu-mir-6933, mmu-mir-6902, mmu-mir-7071, mmu-mir-3094, mmu-mir-491, mmu-mir-6990, mmu-mir-761, mmu-mir-152, mmu-mir-8108, mmu-mir-671
